Organism: Homo sapiens
Source: ENCORI (starBase), predicted sites supported by Argonaute CLIP-seq

Targets (1432):
SLF1, CR2, BSN, TP53INP1, PLXNA2, NCOA2, JADE3, PDE8A, RAB5B, BNC2, PLEKHG5, SCAMP5, GLRB, SSH1, PAN3, CENPQ, CPEB4, RYK, SATB1, TAB2, KLF5, LCORL, PUDP, SP3, GTF3C2,
HNRNPA2B1, PRP4K, YIPF5, ONECUT2, SEL1L, DEPDC1, BRD10, CNOT11, KPNA5, GOLM1, TEAD1, B2M, TUBB6, CDH4, CCSER2, CPEB2, CHD9, PURA, WNT5A, C8orf33, FADS2, ADAM10, RCCD1, BZW1, ERG28,
UBA3, HOXC8, LEMD3, PHF10, ENAH, ZKSCAN8, CCNG2, MOSMO, SUV39H1, PDE1A, MDM4, LNPEP, LMO4, LZIC, FGFR3, APH1B, CDC42, FSTL1, ANK3, ZNF354B, SRP19, MAP1B, NEFL, BCL2L2, CAND1,
PXK, ZMYND11, NFAT5, ARHGAP18, FLCN, PAIP2, PHYHIPL, NEMP1, HACD2, SMIM14, CASP3, ELAVL2, PPTC7, PRRC1, ZNF703, SLC7A1, FRMD6, TRAPPC10, SLC26A2, NEK2, TRAM2, TXLNG, ABLIM3, ETV1, REST,
RBAK, IFIT5, HAS2, GNAI1, DOT1L, APP, HCCS, BATF3, RBAK-RBAKDN, SRSF7, KIAA1191, MDN1, STX1B, EREG, TTYH3, TNRC6B, AGFG2, PI15, FRA10AC1, HSBP1, PTBP1, WTAP, AUTS2, SLC7A11, HMGCS1,
PCDHGA1, FBXO28, FAM219B, TJP1, RUBCN, SNRNP48, IDH1, RBM26, LPP, HPRT1, CD83, CROT, PCDH8, WDR26, FBRSL1, NFIC, ZBTB7A, DICER1, SGCE, EPC1, SPRED1, PFN2, CSNK1A1, APC, USP38,
SLC7A2, CADM2, AASDHPPT, BTG3, USP3, ASAP2, MAP3K8, ASPH, UBE2A, CNOT1, CHD7, F2R, CASP2, STK39, RBBP7, HIPK3, WDR82, SERBP1, SAP18, SLC4A7, ARMC8, ING3, PATZ1, RAP2C, SESTD1,
FAR1, ZBTB43, SUCO, TBC1D8, MIDN, C9orf72, USF3, CBFB, LANCL1, RIT1, ZBTB2, NRSN2, OPALIN, ATP11A, APLP2, STAT1, KIF3A, RAB12, TCF4, ATP6V1C1, TET3, SV2B, TRUB1, HIPK1, LIN28B,
JADE1, HHIP, MTM1, ELMOD1, CMIP, XYLT2, TMSB4X, BLOC1S6, CFL2, AC097634.4, NRIP1, QKI, DPH3, GAN, SOCS6, GXYLT1, TRIM4, MPHOSPH9, HSPB7, SLC8A1, UBXN2B, SORL1, GAREM1, ATF2, NIPSNAP1,
PCDHGA6, CACUL1, DCAF7, ETS1, S1PR3, PDZD8, SAR1B, RNMT, GCSAM, MON2, SEPTIN10, LSM14A, NSUN3, EPCAM, ULBP2, SMAD3, ZDBF2, TRAK2, CHM, CTDSPL2, PLEKHA3, LDOC1, UBE2Z, PIKFYVE, SETD7,
SLC44A1, PPIP5K2, AKTIP, PRKAA1, PCDHGA4, RAI14, CDKN1B, PSME3, POLR1D, BMAL1, SECISBP2L, CEP57, SULF1, RNF168, ZNF543, SUMO3, WIPF1, ATP6V1H, CCNF, HIGD1A, DTL, DCUN1D1, PITPNB, DNAJB4, NDN,
HNRNPK, PTGFRN, ABCD3, TDG, MSTO1, TRIO, RTN4R, TGFBR2, KDM7A, CANX, YWHAB, FMR1, CYRIB, ENTR1, RC3H2, MYO5A, TMEM64, ATP10D, TOE1, BPTF, LRRK1, ULK1, KAT2B, TMEM181, ABCB1,
G3BP2, GRSF1, ABI2, EPG5, PCDH9, EDEM3, VLDLR, MANEA, KCTD15, PRPF40A, RSRP1, SNCA, SH2B3, RASA1, NFYA, WDR59, TAF4, NOLC1, NEK6, ERGIC1, RB1CC1, PHC3, RNF169, RMND5A, FAM168B,
YTHDF3, TOP1, PI4KA, ARID2, PCDHGC3, USP36, PHF6, CYFIP2, KCTD21, CAV2, HSPA13, CCDC50, SLC39A10, IRX2, OSBPL6, ADO, KCNC4, MYNN, LSM1, SPPL2A, TNFAIP3, NFATC3, SRPK1, DMXL2, CALU,
UBE2W, GPRC5A, ESYT2, EPB41L4B, TWF1, MVK, CALM2, HP1BP3, LIMS1, ANGEL1, EEF2K, SHC3, CAPZA1, ADGRB3, MED13L, STARD13, BRD1, TES, PYGO1, SRSF11, EMB, STIMATE, SYNPR, PABIR2, SNRPD1,
THRB, SLC17A6, ELK4, PEA15, WSB1, CNOT4, ATP6AP2, ACSL4, KDM5B, MIDEAS, FBXL3, SIX4, ASB7, HSP90AB1, TMEM50A, ZFAND3, SRP68, RYR2, SLC38A1, INHBB, RBM7, MFHAS1, AJUBA, BRWD1, DYNC1I2,
EIF4E, RAB11FIP2, ASAP1, NOL4L, CHST15, INIP, SMARCD2, MORC3, ZNF589, SMURF1, ATP6V1B2, TMED5, CBR1, EXTL2, RANBP10, ZFYVE9, SYPL1, LAMP1, IKBIP, AKT3, MCL1, KCNA1, CD93, B4GALT1, PAXBP1,
CCND1, PDP2, H6PD, LTBP1, ANLN, PGAP1, CLIC4, DENND6A, CD69, NCEH1, IREB2, TMEM116, THOC5, IFT70A, SFPQ, RAPH1, ZNF823, HS2ST1, FOXP1, ZMIZ1, USP28, EPHA7, TRIAP1, MTMR4, LAMP2,
WDR45B, KCTD12, KDM6A, STK38L, PFKFB2, UTP6, PFKP, POLR1B, ZNF562, STARD4, SYT4, VCF1, AK5, CST3, HIVEP2, RPS6KA5, SETD5, EEA1, NIN, HEY2, VPS37A, FOXO1, DSTN, ADAM19, RCOR1,
DOCK9, ELAPOR2, SPOPL, STOM, CTNNB1, PPP2R5E, NEGR1, INSR, NAA30, GRPEL2, SLC39A6, ATP2B4, ERG, CHST3, SLC35B4, DSG2, PLPPR4, RNF170, TATDN2, ZNF778, SPARCL1, PALS1, TMX1, CPAP, PDP1,
PIK3R1, ADD3, FBXL4, SEL1L3, FOXJ3, BAHCC1, PCDHB14, RNF19A, AGO4, SUPT7L, PPP3CB, FSD1L, SMAD5, FAM168A, MORF4L2, LYSMD4, DDX19B, DMD, INO80D, AHRR, MEF2C, SH3BP4, POLR2M, CITED2, C21orf91,
CD36, PRRX1, DLG2, MTF2, ZNF264, RABGAP1, CEP97, PRKACB, PEX19, CIC, PPP1R12A, ARFIP2, RBMS1, IGF1, SHC1, PIK3R4, PCDHGA5, SREK1, TIMM17A, KIF20B, ETV5, PEAK1, CNEP1R1, MRPL19, TMEM87A,
DR1, GPR137B, IARS1, ARID1A, SESN3, TCEAL1, ZC3H12C, TM2D2, KMT2C, RPP30, KBTBD11, RCAN2, NDFIP2, PNMA1, PASK, UEVLD, NHLRC3, LONRF2, ELF2, RPS6KB1, KMT2A, FJX1, CORO1C, SEC31A, GALNT7,
KANSL1, GPR135, HYCC1, ARHGAP5, FYCO1, RANBP2, TMEM151B, RAP1B, COPS7A, TSHZ1, BAG4, TSC22D4, FAM234B, TPCN1, ITM2B, PAFAH1B2, MTDH, PCDHGB2, SRSF1, DPY19L1, ARF1, STX11, SEMA6D, PURB, CUL4B,
PDCD6-AHRR, ATF1, TGFBR1, TACC2, DNM3, ZNF185, ARFGEF3, TMED10, PHACTR2, NAA15, SH3KBP1, SRSF3, MAPK4, SLC35A3, MCM4, EFNA5, CRY1, EEIG1, KANK1, MEF2A, CEP350, ARPP19, KIF5C, MBD4, LIFR,
PDE3B, FPGT, SHROOM2, LAMC1, CNOT12, SLC35E1, GLS, GIT2, ADCY6, TMEM214, TENT4B, TIMMDC1, PBXIP1, SEC14L1, SLC11A2, CD59, GNG11, MBNL1, ZDHHC20, KMT2B, SEPTIN2, SOCS5, GALNT3, ITGAV, SC5D,
POLR2B, GNPDA2, EPC2, CPSF2, LEPROT, AFF1, MIER1, SPEN, KLF3, RAP2A, ASF1A, EZR, TLCD4, RFFL, BNIP3L, TUBA4B, SPTY2D1, HNRNPC, ZBTB34, MRAS, MMP2, CREBBP, IKZF2, CLTC, LDLR,
SLC12A6, MREG, TRMT13, CXCR4, FXR1, BCL2L11, ROCK2, RNF217, ANKRD13C, FYTTD1, KCTD20, UNKL, PCDHGB4, POLD3, MYCBP, SFXN1, SCARB2, ATL2, ABAT, NT5DC3, ANKRD28, NLGN4Y, PCDHGC5, SLC35F5, ENPP4,
RGMB, ANKRD40, TMTC3, BCL2, MYCL, ZNF704, MIMS2, KDM5A, PKN2, CMTR2, YTHDC1, EIF3E, YTHDC2, SLC40A1, ATP6V1A, RAD21, ACVR2A, ZNF614, DLGAP4, ITGB1, SLC37A3, MIER3, LYSMD3, NF1, ZC3HAV1,
ZNRF2, TBCB, SERP1, THUMPD1, EFNA3, LSM11, SCAF8, ARRDC3, ADAM9, CAPZA2, NIBAN2, PROSER1, MYLIP, C1S, ZDHHC6, AZIN1, TENT4A, GRB2, UBE2K, CLCN6, ASXL1, CNDP1, SKA2, C12orf76, ZNF462,
CELF1, KLF4, BPNT2, DENR, ROCK1, YPEL5, MAP4K3, HAGHL, AQP4, ATP13A3, DDX17, MZT1, POLQ, CPD, RALA, EIF5A2, RRP1B, PCDHGB5, PSIP1, ETNK1, TNRC6C, DAPK1, SLC75A1, ALDH5A1, ATL1,
CCND2, API5, CDKN2AIP, CTTNBP2NL, SREK1IP1, CAAP1, AL160269.1, MCCC2, PCDHGB1, PPM1H, RGS7BP, LIMD1, PCDHGA2, USP9X, MAP3K21, IGF2, PRR16, LTBP2, SMC1A, GABPA, GOLGA4, PCDHGA11, NFE2L2, PCDHGB3, RTN4,
LRCH1, FBXW11, SOX2, FBXL17, HDAC2, DIP2C, ABCE1, ZFR, NFIB, AMD1, KRT8, AGO1, MPDZ, UBQLN2, TTLL11, PTBP3, MPZL2, TNKS2, DDIT4, LRRC58, TIPE3, STIM2, NPTN, C12orf75, AGO3,
GASK1B, CAP1, EPHA4, RASSF3, PICALM, SERTAD2, DPYSL3, SKIC3, TTLL7, TACC1, TNKS, AK3, TLR4, YAP1, PCDHGA9, HECTD3, AXIN2, ECT2, SIN3A, VCPKMT, CYTH3, SAMD8, NRAS, SORBS2, CDH13,
PELI1, ZMYM4, BRD3, TMEFF1, SPRY2, STT3A, HSPA8, ITPR1, NOTCH2, C6orf120, SORBS1, ARMCX3, TIGAR, DAAM1, AP001267.5, MARCHF6, GHITM, DYNC1LI2, ATP8A1, GOLGA8B, SRP9, TMEM128, PROX1, TSC22D1, EXT1,
AC068831.6, IRF2BPL, FAM120A, AC132217.2, OXCT1, FXN, PCDHGA3, FBXO11, VPS26A, ANAPC13, WDR47, DAB2, PDS5A, PPP1R8, CHPF, GPR107, MRTFB, RIMKLB, WDFY1, FRS2, MED13, RDH11, CAPRIN1, SIK1, PPP1R12B,
GNL3, YOD1, LARP1, MAPK6, USP33, FUS, PTAR1, STMN3, EXOC8, TMEM138, ZNF148, VGLL3, VAMP3, SULT4A1, PALLD, ITGA5, HDAC7, IL6, PPP3CA, CLASP2, ZBTB38, ADD1, XKR4, GPR132, DTNA,
DAD1, DPYSL5, WDR33, MAL2, UBE2D3, ZNF460, PCDHGB6, FURIN, PCDH7, KCNQ4, TGOLN2, TIMP2, TMX3, FHOD1, HAUS6, SNAI1, ZMYM2, PAIP1, NFYB, ZSWIM6, AIDA, CTTN, RIC8B, RICTOR, CCDC91,
YES1, JCAD, ROR1, CDC42EP4, ELOVL7, FZD3, SLC19A2, PEG10, NT5E, VIRMA, SEMA3D, VAV3, RGL1, ANK2, SCML2, ACYP1, SNRNP27, LEPROTL1, PCMT1, ZNF217, METAP1, POU2F1, SLAIN2, PTEN, GRHL2,
ZNF138, CMTM3, FZD6, EIF1AX, SLC16A9, KARS1, FLT1, KCTD5, MOSPD2, PPP6R2, UACA, SF3B1, SOX7, KAT6A, PHF20, AC008575.1, ATP6V0A2, SLC16A7, NAPEPLD, TMC7, BMPR1A, BNIP2, URB2, NOVA1, CCNJ,
CNTNAP1, MYT1L, CHURC1, ARF6, E2F7, TTC3, FN1, CNN3, FGF12, FBXO21, LIPA, TRIP10, IFIT1, CCND3, PANK1, PTPN12, DHX15, PMAIP1, CACNB4, ODC1, SRSF10, ANTXR2, OXR1, EIF4H, PLEK,
RRP15, DST, EPB41L4A, ACVR1, MTPN, PLEKHB1, IRF2BP2, ENPP5, DCTN4, TBC1D9B, GLI3, IRF2, MAT2A, SV2A, TRPC4AP, PRC1, LDB3, ACSL3, CDV3, PPM1B, TAOK1, DENND4C, CNOT8, SLC6A15, RIOK1,
TRIM71, MAPRE2, HNRNPA0, KPNB1, ABLIM1, ZNF724, HECW2, UTRN, GLCE, NCOA7, SYNJ1, DDI2, ARID5B, ZEB1, ACVR1B, LIN54, TMED9, PIGA, ZBTB10, APAF1, DDX6, RFK, ZC2HC1A, BOD1L1, TMEM97,
TRAPPC11, BAZ2A, C2CD2, TMEM123, HOXA10, LPCAT2, TMEM170B, EIF4B, LATS1, POFUT1, PHLDA1, SACS, STYX, SYT1, LRP12, PDHB, NUP42, XPR1, UBE4A, EP400, PIK3C2A, ZNF561, SIGMAR1, ANKRD52, AK4,
CCNT1, SGTB, WASF2, ATOSA, TAGLN3, NHSL1, GAD2, LBR, MESD, IRS2, RBFOX1, RNF6, PRNP, SPATS2, NR2C2, JMJD1C, GMCL1, ARHGEF7, OGFOD1, KIF20A, ANTXR1, RAB7A, SCNN1A, PCDHGA12, BCAT1,
PUM2, TMEM33, PERP, COQ10B, LAMB2, RAP2B, KLHDC2, SCAMP1, PARVA, SLC2A13, ASPNAT, ATP2A2, FAM32A, MAPK1IP1L, GAL, ABHD13, PRDM10, ADRB2, DMXL1, DNAJB11, INTS6, PCDHGB7, PLPP6, SLC5A1, MRPS27,
ATRNL1, PTPRD, CUX1, FOXA1, DARS1, RAB21, ARAP2, PRPF38B, MAGI1, TFDP1, RO60, HIRA, DEXI, AGPAT5, RELL1, SNAI2, ING5, ANXA11, ZC3H15, NDUFS1, DSE, FZD4, INHBA, PDLIM7, EML4,
TFAM, GOLGA8A, ARHGEF17, FNBP4, KAT6B, SLC35D2, STAU2, RPL22, AK2, LHFPL6, SBNO2, LMBRD2, MAP3K1, FEM1C, RBM24, LCOR, FERMT2, SLC12A2, KLHL24, CGREF1, OCRL, BAG3, SEC62, PKP4, LARP1B,
EOGT, VAPB, FBXO45, CDC50A, SUN2, PHF13, VAMP2, E2F3, ZNF711, ATP1B3, NEDD4, ZNF286A, TMEM150C, TENM3, ILF3, MOBP, SOX11, IPO5, CKMT1B, SCML1, ZNF644, CREB1, MAST4, PCDHGC4, MIB1,
SEPTIN8, AGL, SNTB2, NAMPT, ZNF146, PLPBP, KLHL5, SS18, NUP58, MSANTD3-TMEFF1, GAB1, ZNF701, ATM, SKI, PCDHGA7, LUC7L3, NACC1, ZSCAN31, MAN1A1, IGFBP5, SDCBP, SPTSSB, PEX5L, CRNKL1, HELZ,
REXO2, PRKAB2, ZCCHC14, HOMER1, FBXO30, FOXO3, H3-3B, SMIM26, SERPINB9, AMOT, WASL, NFIA, LPGAT1, HELLS, TMOD2, ZNF12, NPM1, PKIA, PCDHGA8, VOPP1, REEP5, CPNE3, SH3BGRL, GRIK3, RP2,
VEZF1, KITLG, IPO7, BBX, ATF5, VPS37C, RBSN, HDAC1, PRLR, BMPR2, ATXN1L, CHD1, ZNF827, CLDN11, PSMG2, AAK1, GPM6A, COLEC12, RNF41, GOLGA7B, USP31, GATAD2A, PPP1R9A, ZNF585A, PTCHD1,
KPNA4, TP53INP2, WIPF2, OTUD4, PLXNA1, PNKD, SLC35D4, ZNF431, LRRC57, NRP2, SLC9A6, PDZD2, SLC5A3, NR3C1, DVL3, DCP2, C6orf62, BMI1, LRIF1, ZNF419, ZFHX4, ACLY, RTL6, RCHY1, UXS1,
CHST14, ZNFX1, UBTD2, SEPTIN11, VCL, CACNB2, FYN, FUT9, ZNF74, GOLPH3, EEIG2, XKR7, DLX1, RAB2B, EFNB2, SYNCRIP, VMA21, CDK6, KLF9, ANP32E, CRMP1, PCDHGA10, LACTB2, RCN1, KLHL28,
TMEM167A, AHR, JAK1, KPNA3, GRAMD2B, ILRUN, THSD4, PABPC3, CALHM2, VPS50, FCRLA, ZNHIT6, PDE5A, LRP6, NUP98, C2orf42, PTPN14, NRBP2, SGMS2, GOLGB1, ATP1B1, CDK17, ELOC, SRPK2, GNG12,
CLCN3, CYP1B1, NIP7, C5orf24, SKAP2, RRAGA, ALDH3A2, CREB5, ITGB8, KDM4A, CHML, RAB3IP, CARNMT1, ERRFI1, HIF1A, PGR, TSPYL1, AP1G1, TRPS1, TVP23B, C22orf39, KLC2, PPFIA1, PAPOLA, MEDAG,
YWHAG, PPIF, CRLF3, KRT18, TUG1, PPP3R1, TNPO1, DNMT1, CGGBP1, SASH1, AFF4, KIF1B, GTF3C4, SLC25A36, SMIM13, YTHDF1, TSPAN3, TUBE1, ARFGEF1, PPP4R2, FOXN3, ATXN1, RALGPS2, RECK, NUFIP2,
ARHGAP29, TNRC6A, SLC7A6, CACFD1, RNF138, ELL2, TOPORS

microRNA: hsa-miR-153-3p
